Gene set: Whey acidic protein-type 4-disulphide core
Species: Homo sapiens
Database: Harmonizome dataset InterPro Predicted Protein Domain Annotations
Link: https://www.ebi.ac.uk/interpro/entry/IPR008197
Set type: protein domain
Association: protein-protein domain associations by sequence similarity to domain signatures
Measurement: association by computational motif search

Genes (17):
ANOS1, EPPIN-WFDC6, PI3, SLPI, UMODL1, WFDC1, WFDC10A, WFDC10B, WFDC12, WFDC13, WFDC2, WFDC3, WFDC5, WFDC6, WFDC8, WFIKKN1, WFIKKN2
